PMC6399349-41467 2019 8823 MOESM5 ESM.xlsx-IL6 JAK STAT3 Plot AK Vs RK-Core Enrichment Genes STAT3
Homo sapiens, Enrichr library Rummagene transcription factors

Study: PMC6399349
Set type: gene sets mined from supplementary tables of open-access papers
Resource: https://rummagene.com/

Genes (42):
- A2M (alpha-2-macroglobulin)
- ACVR1B (activin A receptor type 1B)
- ACVRL1 (activin A receptor like type 1)
- CD36 (CD36 molecule (CD36 blood group))
- CD38 (CD38 molecule)
- CD44 (CD44 molecule (IN blood group))
- CD9 (CD9 molecule)
- CRLF2 (cytokine receptor like factor 2)
- CSF1 (colony stimulating factor 1)
- CXCL1 (C-X-C motif chemokine ligand 1)
- CXCL2 (C-X-C motif chemokine ligand 2)
- CXCL3 (C-X-C motif chemokine ligand 3)
- FAS (Fas cell surface death receptor)
- HAX1 (HCLS1 associated protein X-1)
- IFNGR1 (interferon gamma receptor 1)
- IL10RB (interleukin 10 receptor subunit beta)
- IL12RB1 (interleukin 12 receptor subunit beta 1)
- IL13RA1 (interleukin 13 receptor subunit alpha 1)
- IL17RA (interleukin 17 receptor A)
- IL1R1 (interleukin 1 receptor type 1)
- IL1R2 (interleukin 1 receptor type 2)
- IL3RA (interleukin 3 receptor subunit alpha)
- IL6ST (interleukin 6 cytokine family signal transducer)
- IL7 (interleukin 7)
- IRF9 (interferon regulatory factor 9)
- ITGB3 (integrin subunit beta 3)
- JUN (Jun proto-oncogene, AP-1 transcription factor subunit)
- MYD88 (MYD88 innate immune signal transduction adaptor)
- PDGFC (platelet derived growth factor C)
- PF4 (platelet factor 4)
- PF4V1 (platelet factor 4 variant 1)
- SOCS1 (suppressor of cytokine signaling 1)
- SOCS3 (suppressor of cytokine signaling 3)
- STAM2 (signal transducing adaptor molecule 2)
- STAT1 (signal transducer and activator of transcription 1)
- STAT2 (signal transducer and activator of transcription 2)
- STAT3 (signal transducer and activator of transcription 3)
- TGFB1 (transforming growth factor beta 1)
- TNFRSF12A (TNF receptor superfamily member 12A)
- TNFRSF1A (TNF receptor superfamily member 1A)
- TNFRSF21 (TNF receptor superfamily member 21)
- TYK2 (tyrosine kinase 2)
